Amyloid Fiber Formation R-HSA-977225
Homo sapiens, Enrichr library Reactome 2022

Set type: genes taking part in a curated pathway
Resource: https://reactome.org/download-data

Genes (79):
- APCS (amyloid P component, serum)
- UBE2L6 (ubiquitin conjugating enzyme E2 L6)
- H3-3B (H3.3 histone B)
- H2AC7 (H2A clustered histone 7)
- APH1A (aph-1A gamma-secretase subunit)
- H2BC13 (H2B clustered histone 13)
- ODAM (odontogenic, ameloblast associated)
- SNCAIP (synuclein alpha interacting protein)
- H2BC14 (H2B clustered histone 14)
- USP9X (ubiquitin specific peptidase 9 X-linked)
- H2AC20 (H2A clustered histone 20)
- PRKN (parkin RBR E3 ubiquitin protein ligase)
- CALCA (calcitonin related polypeptide alpha)
- H2BC12L (H2B clustered histone 12 like)
- FURIN (furin, paired basic amino acid cleaving enzyme)
- H2AC19 (H2A clustered histone 19)
- H2BC4 (H2B clustered histone 4)
- H2BC1 (H2B clustered histone 1)
- GGA2 (golgi associated, gamma adaptin ear containing, ARF binding protein 2)
- TTR (transthyretin)
- NPPA (natriuretic peptide A)
- SEMG1 (semenogelin 1)
- CST3 (cystatin C)
- TSPAN14 (tetraspanin 14)
- SNCA (synuclein alpha)
- NAT8 (N-acetyltransferase 8 (putative))
- APP (amyloid beta precursor protein)
- H2AC14 (H2A clustered histone 14)
- GGA1 (golgi associated, gamma adaptin ear containing, ARF binding protein 1)
- INS (insulin)
- MFGE8 (milk fat globule EGF and factor V/VIII domain containing)
- IAPP (islet amyloid polypeptide)
- GSN (gelsolin)
- SAA2 (serum amyloid A2)
- H2BC9 (H2B clustered histone 9)
- TSPAN15 (tetraspanin 15)
- H2AC4 (H2A clustered histone 4)
- ADAM10 (ADAM metallopeptidase domain 10)
- NCSTN (nicastrin)
- APOA1 (apolipoprotein A1)
- H2BC3 (H2B clustered histone 3)
- UBB (ubiquitin B)
- H2BC11 (H2B clustered histone 11)
- H3C13 (H3 clustered histone 13)
- H2BC5 (H2B clustered histone 5)
- H2BC26 (H2B clustered histone 26)
- B2M (beta-2-microglobulin)
- RPS27A (ribosomal protein S27a)
- PRL (prolactin)
- PSENEN (presenilin enhancer, gamma-secretase subunit)
- H2AZ1 (H2A.Z variant histone 1)
- FGA (fibrinogen alpha chain)
- H2BC17 (H2B clustered histone 17)
- LYZ (lysozyme)
- TSPAN5 (tetraspanin 5)
- TGFBI (transforming growth factor beta induced)
- HSPG2 (heparan sulfate proteoglycan 2)
- H2AC6 (H2A clustered histone 6)
- H4C15 (H4 clustered histone 15)
- UBC (ubiquitin C)
- ITM2B (integral membrane protein 2B)
- H2BC15 (H2B clustered histone 15)
- APOE (apolipoprotein E)
- APH1B (aph-1B gamma-secretase subunit)
- SIAH2 (siah E3 ubiquitin protein ligase 2)
- BACE1 (beta-secretase 1)
- SORL1 (sortilin related receptor 1)
- H2BC21 (H2B clustered histone 21)
- LTF (lactotransferrin)
- UBA52 (ubiquitin A-52 residue ribosomal protein fusion product 1)
- H2BC12 (H2B clustered histone 12)
- GGA3 (golgi associated, gamma adaptin ear containing, ARF binding protein 3)
- H2AB1 (H2A.B variant histone 1)
- H3C7 (H3 clustered histone 7)
- APOA4 (apolipoprotein A4)
- CALB1 (calbindin 1)
- H2AX (H2A.X variant histone)
- TSPAN33 (tetraspanin 33)
- SIAH1 (siah E3 ubiquitin protein ligase 1)
